Gene set: RhoGEF
Organism: Homo sapiens
Source: Enrichr library Pfam InterPro Domains
Set type: genes whose proteins contain a domain or belong to a family
Resource: ftp://ftp.ebi.ac.uk/pub/databases/interpro/

Genes (63):
- ABR (ABR activator of RhoGEF and GTPase)
- AKAP13 (A-kinase anchoring protein 13)
- ARHGEF1 (Rho guanine nucleotide exchange factor 1)
- ARHGEF10 (Rho guanine nucleotide exchange factor 10)
- ARHGEF11 (Rho guanine nucleotide exchange factor 11)
- ARHGEF12 (Rho guanine nucleotide exchange factor 12)
- ARHGEF15 (Rho guanine nucleotide exchange factor 15)
- ARHGEF16 (Rho guanine nucleotide exchange factor 16)
- ARHGEF17 (Rho guanine nucleotide exchange factor 17)
- ARHGEF18 (Rho/Rac guanine nucleotide exchange factor 18)
- ARHGEF19 (Rho guanine nucleotide exchange factor 19)
- ARHGEF2 (Rho/Rac guanine nucleotide exchange factor 2)
- ARHGEF25 (Rho guanine nucleotide exchange factor 25)
- ARHGEF26 (Rho guanine nucleotide exchange factor 26)
- ARHGEF3 (Rho guanine nucleotide exchange factor 3)
- ARHGEF37 (Rho guanine nucleotide exchange factor 37)
- ARHGEF38 (Rho guanine nucleotide exchange factor 38)
- ARHGEF39 (Rho guanine nucleotide exchange factor 39)
- ARHGEF4 (Rho guanine nucleotide exchange factor 4)
- ARHGEF5 (Rho guanine nucleotide exchange factor 5)
- ARHGEF6 (Rac/Cdc42 guanine nucleotide exchange factor 6)
- ARHGEF7 (Rho guanine nucleotide exchange factor 7)
- ARHGEF9 (Cdc42 guanine nucleotide exchange factor 9)
- BCR (BCR activator of RhoGEF and GTPase)
- DNMBP (dynamin binding protein)
- ECT2L (epithelial cell transforming 2 like)
- FARP1 (FERM, ARH/RhoGEF and pleckstrin domain protein 1)
- FARP2 (FERM, ARH/RhoGEF and pleckstrin domain protein 2)
- FGD1 (FYVE, RhoGEF and PH domain containing 1)
- FGD2 (FYVE, RhoGEF and PH domain containing 2)
- FGD3 (FYVE, RhoGEF and PH domain containing 3)
- FGD4 (FYVE, RhoGEF and PH domain containing 4)
- FGD6 (FYVE, RhoGEF and PH domain containing 6)
- IPR000219
- ITSN1 (intersectin 1)
- ITSN2 (intersectin 2)
- KALRN (kalirin RhoGEF kinase)
- MCF2 (MCF.2 cell line derived transforming sequence)
- MCF2L (MCF.2 cell line derived transforming sequence like)
- MCF2L2 (MCF.2 cell line derived transforming sequence-like 2)
- NET1 (neuroepithelial cell transforming 1)
- NGEF (neuronal guanine nucleotide exchange factor)
- OBSCN (obscurin, cytoskeletal calmodulin and titin-interacting RhoGEF)
- PLEKHG1 (pleckstrin homology and RhoGEF domain containing G1)
- PLEKHG2 (pleckstrin homology and RhoGEF domain containing G2)
- PLEKHG3 (pleckstrin homology and RhoGEF domain containing G3)
- PLEKHG4 (pleckstrin homology and RhoGEF domain containing G4)
- PLEKHG4B (pleckstrin homology and RhoGEF domain containing G4B)
- PLEKHG5 (pleckstrin homology and RhoGEF domain containing G5)
- PLEKHG6 (pleckstrin homology and RhoGEF domain containing G6)
- PLEKHG7 (pleckstrin homology and RhoGEF domain containing G7)
- PREX1 (phosphatidylinositol-3,4,5-trisphosphate dependent Rac exchange factor 1)
- PREX2 (phosphatidylinositol-3,4,5-trisphosphate dependent Rac exchange factor 2)
- RASGRF1 (Ras protein specific guanine nucleotide releasing factor 1)
- RASGRF2 (Ras protein specific guanine nucleotide releasing factor 2)
- SOS1 (SOS Ras/Rac guanine nucleotide exchange factor 1)
- SPATA13 (spermatogenesis associated 13)
- TIAM1 (TIAM Rac1 associated GEF 1)
- TIAM2 (TIAM Rac1 associated GEF 2)
- TRIO (trio Rho guanine nucleotide exchange factor)
- VAV1 (vav guanine nucleotide exchange factor 1)
- VAV2 (vav guanine nucleotide exchange factor 2)
- VAV3 (vav guanine nucleotide exchange factor 3)
